protein serine/threonine kinase binding
Mus musculus, Gene Ontology annotations

Binding to a protein serine/threonine kinase.

Identifier: GO:0120283
Parent terms: is a protein kinase binding
Aspect: molecular function
Evidence codes: IEA electronic annotation; IPI physical interaction; ISO sequence orthology; ISS sequence or structural similarity

Genes annotated directly (6):
- Dazap2 (DAZ associated protein 2): enables, ISS; IEA; ISO
- Dnm1l (dynamin 1-like): enables, ISO; IEA
- Grin2b (glutamate receptor, ionotropic, NMDA2B (epsilon 2)): enables, IPI with UniProtKB:Q00535 (has input Cdk5; occurs in hippocampal formation) PMID:24607229
- Map3k7 (mitogen-activated protein kinase kinase kinase 7): enables, ISO; IEA
- Mcrs1 (microspherule protein 1): enables, ISS; ISO
- Slc12a3 (solute carrier family 12, member 3): enables, ISO; IEA

Genes annotated directly: enables, ISO (28):
Cltc, Ap1b1, Mapk8, Naip1, Ap2a2, Lrp1, App, Dnm1, Naip5, Nsf, Vhl, Prkcd, Naip2, Gsk3a, Slc12a1, Slc12a4, Dnm2, Slc12a2, Kif2a, Gsk3b, Foxm1, Mavs, Naip7, Prkce, Dnm3,
Naip6, Akt1, Prkch

Genes annotated directly: enables, IEA; ISO (15):
Axin1, Bace1, Cab39, Cdc25c, Cdc6, Cdkn1a, Dnajb2, Fermt2, Irf5, Mapre1, Mapre3, Ripk1, Ripk3, Sting1, Xiap
